# P6.p

Organism: Caenorhabditis elegans
Source: Alliance of Genome Resources curated wild-type expression

descendent cell of P6, posterior

Genes expressed here (6):
- lin-12 (lin-12/Notch intracellular domain): (Nematoda Life Stage, expression assay) PMID:35966394
- gvd-1 (Mediator of RNA polymerase II transcription subunit 21): (Nematoda Life Stage, in situ reporter) PMID:37310364
- lin-39 (Homeobox protein lin-39): (Nematoda Life Stage, in situ reporter) PMID:17466968
- let-23 (Receptor tyrosine-protein kinase let-23;receptor protein-tyrosine kinase): (L2 larva Ce, in situ reporter) PMID:32053105; (L3 larva Ce, in situ reporter) PMID:32053105
- lag-1 (Suppressor of hairless protein homolog): (Nematoda Life Stage, expression assay) PMID:32839181
- nlp-26 (Neuropeptide-Like Protein): (L2 larva Ce, in situ reporter) PMID:32439759; (L3 larva Ce, in situ reporter) PMID:32439759

Further genes annotated to more specific terms (69):
- lin-17 (Frizzled-4)
- lin-25 (Protein lin-25)
- egl-17 (uncharacterized protein)
- dab-1 (PID domain-containing protein)
- puf-8 (PUM-HD domain-containing protein)
- dpl-1 (Transcription factor dpl-1)
- atg-4.1 (Cysteine protease atg-4.1)
- lin-35 (Retinoblastoma-like protein homolog lin-35)
- let-7 (ncRNA)
- alg-1 (Protein argonaute-1)
- gon-14 (HAT C-terminal dimerization domain-containing protein)
- lin-31 (Protein lin-31)
- egl-18 (Putative transcription factor egl-18)
- sel-2 (Putative neurobeachin homolog)
- set-1 (Histone-lysine N-methyltransferase set-1;SET domain-containing protein)
- eor-1 (C2H2-type domain-containing protein;Zinc finger protein)
- lin-4 (ncRNA)
- wdr-5.1 (WD repeat-containing protein wdr-5.1)
- sel-8 (Protein lag-3)
- sem-5 (Sex muscle abnormal protein 5)
- dep-1 (Receptor-type tyrosine-protein phosphatase dep-1)
- syg-2 (Nephrin;Synaptogenesis protein syg-2)
- lin-11 (Protein lin-11)
- nhr-25 (Nuclear hormone receptor family member nhr-25)
- pak-1 (Serine/threonine-protein kinase pak-1)
- apr-1 (Adenomatous polyposis coli protein;Adenomatous polyposis coli protein-related protein 1)
- smp-1 (Sema domain-containing protein;Semaphorin-1A)
- sop-3 (Mediator complex subunit 1;Mediator of RNA polymerase II transcription subunit 1.1)
- plx-1 (Sema domain-containing protein)
- evl-20 (ADP-ribosylation factor-like protein 2)
- let-418 (Protein let-418)
- unc-62 (Homeobox protein unc-62)
- eor-2 (EOR-2)
- vav-1 (Protein vav;Protein vav-1)
- let-765 (Protein strawberry notch homolog)
- sur-2 (Mediator of RNA polymerase II transcription subunit 23)
- dre-1 (F-box domain-containing protein;F-box protein dre-1)
- pry-1 (Axin-like protein pry-1)
- lag-2 (Protein lag-2)
- cki-1 (Cyclin-dependent kinase inhibitor 1)
- trr-1 (Transcription-associated protein 1)
- eps-8 (SAM domain-containing protein;SH3 domain-containing protein)
- lin-53 (putative histone-binding protein lin-53)
- alx-1 (Apoptosis-linked gene 2-interacting protein X 1)
- smo-1 (Small ubiquitin-related modifier)
- ref-2 (Zinc finger transcription factor ref-2)
- ddb-1 (DNA damage-binding protein 1)
- cki-2 (Cyclin-dependent kinase inhibitor domain-containing protein)
- bar-1 (Beta-catenin/armadillo-related protein 1)
- lin-14 (Protein lin-14)
- daf-12 (Nuclear hormone receptor HR3;Nuclear hormone receptor family member daf-12)
- ceh-20 (Homeobox protein ceh-20)
- osm-11 (Notch ligand osm-11)
- vrk-1 (Serine/threonine-protein kinase VRK1)
- lip-1 (Dual specificity protein phosphatase lip-1)
- sur-5 (Acetoacetyl-CoA synthetase)
- sem-4 (Spalt-like protein sem-4)
- sel-1 (S5 DRBM domain-containing protein)
- dsl-1 (Delta-like protein dsl-1)
- set-2 (Histone-lysine N-methyltransferase set-2)
- dpy-22 (Mediator of RNA polymerase II transcription subunit 12)
- let-502 (Rho-associated protein kinase let-502)
- lin-36 (Protein lin-36)
- cdf-1 (Cation diffusion facilitator family protein 1;Zinc transporter 1)
- mir-84 (ncRNA)
- ect-2 (Protein ECT2)
- set-16 (PHD-type domain-containing protein)
- apx-1 (Anterior pharynx in excess protein 1;Delta-like protein;EGF-like domain-containing protein)
- let-60 (Ras protein let-60)

Identifier: WBbt:0006894
Parent terms: is a post-embryonic cell
Child terms with annotated genes: P6.p male (3); P6.p hermaphrodite (71)
